Organism: Drosophila melanogaster
Source: GTRD 18.06 (part 2 of 2)
Method: at least one ChIP-seq meta-cluster of the factor in the promoter, -1000 to +100 bp from the transcription start site

Bound genes, continued:
FRG1 frj Frl frtz fru fs(1)h fs(1)K10 fs(1)N fs(1)Yb fs(2)ltoPP43 fsd Fsn ftz-f1 fu Fuca FucT6 FucTB fwd fwe fy fz4 fzr fzy g G9a
Gabat GABPI galectin Galk galla-2 Galphai Galphao Galphaq Galphas gammaCOP gammaTub37C GAPcenA Gapdh1 Gapvd1 Gar1 Gas41 GatA GATAd GatB gb Gbeta13F Gbeta76C GC1 GCC185 GckIII
gcl Gclc Gclm GCS1 GCS2alpha GCS2beta Gdap2 Gdi gdl gdl-ORF39 gek gem Gem2 Gem3 geminin Gen Gfat2 Gga gig Gint3 Gip Git Gk1 Gk2 gkt
GLaz GlcAT-I GlcAT-S GlcT Gle1 glec Glg1 Gli GlnRS glo Glo1 glu GluProRS Glyp GlyRS Glys GM130 Gmer Gmppb Gnf1 Gnpat Gnptab gny goe Golgin104
Golgin245 Golgin84 Golgin97 Gorab Gos28 Got1 Got2 Gp150 Gp210 Gp93 Gpat4 Gpdh1 Gpdh3 gpp Gprk1 Gprk2 Gr63a Graf GramD1B grau Grip71 Grip84 Grip91 grn grnd
gro grp Grp170 grsm Grx3 gsb GstD11 GstE12 GstE13 GstE14 GstO1 GstT2 Gtpx gudu Gug gukh gus gw gwl GXIVsPLA2 Gyc76C Gycalpha99B Gycbeta100B Gyf gzl
H H15 Hacd2 Hacl Hakai hang Hap40 Haspin Hat1 hay HBS1 Hcf Hcs HDAC1 HDAC3 HDAC4 hebe Hecw heix Hel25E Hel89B Helz HemK1 hep heph
her HERC2 Herc4 Herp Hers Hexim hfp Hgsnat Hibch Hil HINT1 HIP HIP-R Hip14 HIPP1 Hira His2Av His3.3A His3.3B His4r HisCl1 HisRS hiw Hmbs Hmgcr
Hmgs HmgZ Hml Hmt-1 Hmt4-20 Hmu Hnf4 hng1 hng2 HnRNP-K Ho hog homer hop Hou HP1c HP1D3csd HP4 HP5 Hpf1 Hph hpo hppy hpRNA:CR18854 HPS1
HPS4 Hr39 Hr78 Hr96 Hrb27C Hrb87F Hrb98DE hrg hrm Hrs hry Hs2st Hs6st Hsc20 Hsc70-3 Hsc70-4 Hsc70-5 Hsf Hsp110 Hsp60A Hsp68 HSPBAP1 HSPC300 hth htk
HtrA2 hts htt Hus1-like HUWE1 Hyccin hyd Hydr1 Hydr2 hyx I-2 Ibf1 Ibf2 Ice1 Ice2 icln Icmt ics idc Ide Idh Idh3a Idh3b Idi if
ifc Ifrd1 IFT43 IFT52 IKKepsilon Ilk IM18 imd Iml1 Impbeta11 inaE inc Incenp Indy Ing3 Ino80 Inos INPP5E InR IntS1 IntS12 IntS14 IntS2 IntS3 IntS6
IntS8 inv Invadolysin Inx2 Ip259 Ip6k IPIP Ipk1 Ipk2 iPLA2-VIA Ipp Ir60b Ir60e Irc Ire1 Irk3 Irp-1A Irp-1B Iru IscU Isha Iswi Itgbn Itpr ix
jagn janA janB jar Jarid2 Jasper jb jet jigr1 jing JMJD4 JMJD6 JMJD7 Jon25Bi Jon65Ai jp Jra jub jumu Jupiter jvl Kank Kap-alpha3 Karybeta3 Kat60
kat80 kcc Kcmf1 Kdm2 Kdm3 Kdm4B Kdm5 kdn Kdsr Keap1 Kebab kek4 kel ken kermit Khc Khc-73 kibra Kif3C kin17 kis kkv klar Klc KLHL18
Klp10A Klp31E Klp64D Klp67A Klp68D Klp98A klu Kmn1 Kmn2 koi Kots KP78a KP78b Kpc1 Kpc2 Kr-h2 kra kraken kri krimp Krn KrT95D krz Ku80 kug
kuk Kul kune kuz Kyat kz l(1)10Bb l(1)G0004 l(1)G0289 l(1)G0320 l(2)05714 l(2)09851 l(2)34Fd l(2)dtl l(2)gd1 l(2)gl l(2)k05819 l(2)k09022 l(2)k09848 l(2)k09913 l(2)k10201 l(2)k14505 l(2)SH0834 l(3)04053 l(3)05822
l(3)07882 l(3)72Dn l(3)73Ah l(3)76BDm l(3)87Df l(3)L1231 l(3)psg2 L2HGDH La Lac lace Lam Lamp1 Lamtor1 Lamtor2 Lamtor4 Lamtor5 LanA LanB1 LanB2 lap Lap1 Lar lark larp
Larp4B Las Lasp lbe lbk lbl LBR Lcp2 Lcp3 Lcp9 lds Leash lectin-22C lectin-24Db lectin-28C Lerp Letm1 LeuRS-m levy lgs Lhr lic lig lilli Lim1
lin lin-52 Lint-1 Liprin-alpha Liprin-beta Lipt1 Lis-1 Lk6 Lkb1 lmgA lmgB Lmpt lncRNA:CR30055 lncRNA:CR32027 lncRNA:CR32368 lncRNA:CR32582 lncRNA:CR33963 lncRNA:CR41257 lncRNA:CR42549 lncRNA:CR42646 lncRNA:CR42657 lncRNA:CR42861 lncRNA:CR42862 lncRNA:CR43234 lncRNA:CR43241
lncRNA:CR43242 lncRNA:CR43431 lncRNA:CR43644 lncRNA:CR43650 lncRNA:CR43685 lncRNA:CR43686 lncRNA:CR43765 lncRNA:CR43830 lncRNA:CR43837 lncRNA:CR43857 lncRNA:CR43911 lncRNA:CR43958 lncRNA:CR43961 lncRNA:CR43985 lncRNA:CR44016 lncRNA:CR44032 lncRNA:CR44068 lncRNA:CR44078 lncRNA:CR44092 lncRNA:CR44103 lncRNA:CR44127 lncRNA:CR44172 lncRNA:CR44209 lncRNA:CR44218 lncRNA:CR44294
lncRNA:CR44299 lncRNA:CR44392 lncRNA:CR44410 lncRNA:CR44415 lncRNA:CR44417 lncRNA:CR44440 lncRNA:CR44441 lncRNA:CR44503 lncRNA:CR44517 lncRNA:CR44518 lncRNA:CR44556 lncRNA:CR44619 lncRNA:CR44662 lncRNA:CR44679 lncRNA:CR44712 lncRNA:CR44713 lncRNA:CR44726 lncRNA:CR44759 lncRNA:CR44762 lncRNA:CR44763 lncRNA:CR44784 lncRNA:CR44809 lncRNA:CR44814 lncRNA:CR44831 lncRNA:CR44895
lncRNA:CR44933 lncRNA:CR44966 lncRNA:CR44994 lncRNA:CR45165 lncRNA:CR45181 lncRNA:CR45183 lncRNA:CR45187 lncRNA:CR45215 lncRNA:CR45267 lncRNA:CR45277 lncRNA:CR45297 lncRNA:CR45298 lncRNA:CR45321 lncRNA:CR45444 lncRNA:CR45463 lncRNA:CR45472 lncRNA:CR45632 lncRNA:CR45640 lncRNA:CR45668 lncRNA:CR45670 lncRNA:CR45684 lncRNA:CR45717 lncRNA:CR45939 lncRNA:CR46009 lncRNA:CR46085
lncRNA:CR46119 lncRNA:CR46257 lncRNA:Hsromega lncRNA:roX1 lncRNA:roX2 Lnk Lnpk lobo loco lolal lost LPCAT Lpin LpR2 Lpt lqf Lrch LRP1 LRR Lrr47 Lrrk LSm1 LSm7 lt Ltn1
LTV1 lute lwr LysRS M6 Mad Mad1 mad2 Madm Maf1 mago magu mahj mam MAN1 Map205 Map60 MAPk-Ak2 Mapmodulin Marcal1 Marf Marf1 mars mask Mat1
mats Mau2 Max mbc MBD-R2 mbf1 mbo Mbs mbt Mccc1 Mcm10 Mcm2 Mcm5 Mcm6 Mcm7 Mcr MCTS1 MCU Mdh1 Mdh2 mdlc mdy me31B MED1 MED10
MED14 MED15 MED16 MED17 MED19 MED20 MED21 MED23 MED25 MED26 MED27 MED31 MED4 MED6 MED7 MED8 MED9 Mef2 mEFG1 mEFTs Megf8 mei-38 mei-41 mei-P22 mei-P26
mei-S332 mei-W68 Meics meigo Mekk1 Meltrin Membrin Men-b MEP-1 MESK2 MESR4 MESR6 Mettl3 Mettl5 mew Mfe2 mfr mfrn MFS10 MFS15 MFS16 MFS17 MFS3 Mgat1 Mgat2
Mgat3 Mgat4a mge Mgtor mh Mhcl mi Mi-2 mia mib1 Mic26-27 Mical MICAL-like MICU1 mid mIF2 Miga milt mim mio mip120 mip130 mip40 mir-11182 mir-2501
mir-303 mir-308 mir-34 mir-3643 mir-3645 mir-4910 mir-4918 mir-4942 mir-4949 mir-4968 mir-4974 mir-4977 mir-4980 mir-4981 mir-9380 mir-9384 mir-982 mir-995 Miro mirr Mitofilin mkg-p MKP-4 Mkrn1 Mlc-c
mld mldr mle Mms19 mms4 mmy mnb Mnn1 Mnr Mnt Mob2 Mob4 Moca-cyp Mocs1 Mocs2A Mocs2B mod mod(mdg4) modSP moi Mondo moody moon mop mor
morgue Mov10 Mpc1 Mpcp2 Mpp6 Mppe Mps1 mRF1 Mrgn1 mri mrj Mrm2 mRNA-cap MRP mRpL1 mRpL11 mRpL13 mRpL15 mRpL16 mRpL17 mRpL18 mRpL2 mRpL20 mRpL22 mRpL27
mRpL3 mRpL32 mRpL33 mRpL34 mRpL35 mRpL37 mRpL4 mRpL40 mRpL42 mRpL43 mRpL44 mRpL47 mRpL48 mRpL49 mRpL50 mRpL52 mRpL53 mRpL55 mRpL9 mRpS11 mRpS16 mRpS17 mRpS21 mRpS22 mRpS23
mRpS26 mRpS30 mRpS6 mRpS7 Mrtf MSBP Msh6 msi msk msl-1 msl-2 msl-3 msn msps Mst36Fa Mst85C MTA1-like Mtap mtd mTerf3 MTF-1 mtgo mthl1 mthl10 mthl14
mthl15 mthl2 mthl7 mthl9 Mtmr6 MtnA mTor Mtp Mtpalpha mts mtSSB mTTF mu2 mub muc mud Mul1 Mur11Da mura mus101 mus301 mus304 mus81 muskelin mute
Muted Mvd Mvk mxt Myb Mybbp1A myd Myd88 myo Myo31DF MYPT-75D mys Mys45A Myt1 N Naa20A Naa40 Naa60 Naa80 Nab2 Nacalpha nAChRalpha7 nAChRbeta3 NaCP60E Nadk1a
Nadk1b Nadk2 Nak nan nanos NANS Nap1 NaPi-III Naprt Nasp NAT1 Naus Naxe Nbr NC2alpha NC2beta nclb ncm Ncoa6 Nct ND-13B ND-15 ND-18 ND-19 ND-20
ND-30 ND-39 ND-49 ND-51 ND-75 ND-ACP ND-AGGG ND-B12 ND-B14.7 ND-B15 ND-B16.6 ND-B17 ND-B17.2 ND-B18 ND-B8 ND-MLRQ ND-MNLL ND-MWFE ND-PDSW ND-SGDH Ndc1 Ndc80 Ndf Ndfip NdufV3
neb Neb-cGP Nedd4 Nedd8 nej Nelf-A Nelf-E Nemp nemy Neos Nep1 Nep7 Nepl8 nero nes neur Nf-YA Nf-YB Nf-YC Nf1 NFAT Nhe3 NHP2 NijB Nin
NiPp1 Nipped-A Nipped-B Nipsnap NitFhit nito NKAIN NLaz Nle Nlp nmd Nmda1 Nmdmc Nmnat nmo Nmt Nnf1a Nnp-1 Noa36 Noc1 Noc2 nod noi nolo Non1
Non2 nonA nonA-l Nop10 Nop17l Nop56 Nop60B nopo Nopp140 norpA not Not1 Not11 Not3 Np NP15.6 Npc1a Npc2a Npc2b Nph Npl4 Nprl3 Nrg nrv1 nrv2
nrv3 Nrx-IV Ns1 Ns2 NSD Nse1 Nse4 Nsf2 nsl1 Nt5a Nt5c Ntan1 Ntf-2 Ntf-2r Ntmt NTPase NtR Nuak nub Nubp1 Nubp2 Nubpl NUCB1 nudC nudE
nuf Nuf2 Nufip Nulp1 Nup107 Nup153 Nup154 Nup205 Nup214 Nup35 Nup358 Nup37 Nup43 Nup44A Nup50 Nup54 Nup58 Nup62 Nup75 Nup93-1 Nup93-2 Nup98-96 nwk nxf2 Nxf3
nxf4 Nxt1 oaf Oat Oatp30B obe Obp93a oc ocm Ocrl Oda Odj Oga Ogdh okr Oli omd opa Opa1 Opbp opm Optix Or67b Or9a Orai
Orc2 Orc3 Orc4 Orc5 Orcokinin orion ORMDL osa Osbp Oseg5 osi OstDelta osy otp ova ox OXA1L oxt oys p115 p120ctn p23 p24-1 p38a p38b
p47 p53 P58IPK P5CDh1 P5cr P5cr-2 pAbp Pabp2 pad Paf-AHalpha Paip1 Paip2 Pak Pak3 Pal1 pall pan PAN2 PAN3 papi Papst2 par-1 par-6 Parg Paris
park Parp1 Past1 Pat1 Patr-1 Patronin Patsas pav Pax pbl Pbp49 Pc Pcf11 pch2 Pcif1 pck Pcl pcm PCNA pcs pcx Pcyt1 PDCD-5 Pdcd4 Pde11
Pde9 pdgy Pdha Pdhb Pdk Pdp pds5 Pdss2 Pdxk PDZ-GEF pea Pect PEK peng Pep Pex1 Pex13 Pex14 Pex16 Pex19 Pex3 Pex5 Pez Pfdn2 Pfdn5
Pfdn6 Pfrx Pgam5 Pgant1 Pgant4 Pgant5 PGAP1 PGAP2 PGAP5 Pgi Pgk Pglym78 Pgm1 Pgm2a PGRP-LA PGRP-LD PGS1 ph-d ph-p Phae1 Phax Phb1 Phb2 Phf5a Phf7
PhKgamma pho Phs phtf PI31 Pi3K21B Pi3K68D Pi3K92E Pi4KIIIalpha pic PICK1 pico pie Piezo Pif1 PIG-B PIG-C PIG-H PIG-M PIG-N PIG-Q PIG-T PIG-V PIG-Wa PIG-Wb
pigeon pigs Pih1D1 pim Pink1 PIP4K pippin pira Pis pit pita Pits Pitslre piwi pk Pka-C1 Pka-C3 Pka-R2 pkaap Pkc98E Pkn Plap Plc21C Pldn Plekhm1
PlexA PlexB Pli pll Plod Plp plum plx PMCA Pmi Pmm2 Pngl Pnn PNPase pns pnut Poc1 pod1 poe Pof PolA1 PolA2 PolD1 PolD3 POLDIP2
PolE2 PolH PolI polo PolQ Polr1D Polr1E Polr1F Polr1H Polr2A Polr2D Polr2E Polr2F Polr2H Polr2I Polr2J Polr2K Polr2M Polr3A Polr3D Polr3F Polr3H Polr3K PolrMT PolZ1
PolZ2 Pomp pont Pop1 Pop2 Pop4 Pop5 por porin POSH Poxm Pp1-87B Pp1alpha-96A Pp2A-29B Pp2B-14D Pp2C1 Pp4-19C Ppa ppan Ppat-Dpck Ppcdc Ppcs Pph13 ppk29 ppk5
PPO3 Ppox PPP4R2r pps Ppt2 PpV pr prage PRAS40 prd1 pre-mod(mdg4)-AA pre-mod(mdg4)-AB pre-mod(mdg4)-AD pre-mod(mdg4)-AE pre-mod(mdg4)-C pre-mod(mdg4)-E pre-mod(mdg4)-N pre-mod(mdg4)-O pre-mod(mdg4)-U pre-mod(mdg4)-V pre-mod(mdg4)-W pre-mod(mdg4)-X pre-mod(mdg4)-Y prel Prestin
primo-1 Prip PRL-1 Proc-R prod promL Prosalpha2 Prosalpha3 Prosalpha4 Prosalpha5 Prosalpha6 Prosalpha7 Prosap Prosbeta1 Prosbeta3 Prosbeta4 Prosbeta5 Prosbeta6 Prosbeta7 Prp18 Prp19 Prp3 Prp31 Prp38 Prp39
Prp40 Prp4k Prp5 Prp8 Prx2 Prx4 Prx5 Psa Psf1 Psf3 Psi PSMG1 Psn pst Pten pths Ptip PTP-ER Ptp10D Ptp4E Ptp52F Ptp61F Ptp69D Ptp99A Ptpa
Ptpmeg Ptth Ptx1 Pu puc puf pug pum puml Pur-alpha Pus1 Pus10 Pus7 put Pvr px pygo PyK Pym pyr Pyroxd1 pzg QIL1 qkr54B qkr58E-1
qkr58E-2 qless qm qtc r r-l r2d2 Rab1 Rab10 Rab11 Rab14 Rab18 Rab19 Rab2 Rab21 Rab23 Rab26 Rab27 Rab30 Rab32 Rab35 Rab39 Rab3GAP1 Rab4 Rab5
Rab6 Rab7 Rab8 Rabex-5 RabGGTa RabX1 Rac1 Rack1 Rad1 Rad23 Rae1 Raf RAF2 RagA-B RagC-D Rala Ran Ranbp16 RanBPM RanGAP Rap2l RapGAP1 raptor ras Ras64B
Ras85D raskol Rassf RASSF8 Rat1 Ravus raw Rbbp5 Rbcn-3A Rbcn-3B Rbfox1 Rbp1 Rbp1-like Rca1 Rcc1 Rcd-1 Rcd1 Rcd4 Rcd5 rdgA rdgBbeta rdx Reck RecQ4 RecQ5
red ReepA ReepB Reepl1 ref(2)P Ref1 REG Regnase-1 regucalcin Rel Remo rempA Reps REPTOR-BP retm RfC38 RfC4 RFeSP Rfx rg rgr Rh5 Rhau rhea Rheb
rho-4 rho-6 rho-7 Rho1 RhoBTB RhoGAP100F RhoGAP15B RhoGAP19D RhoGAP54D RhoGAP68F RhoGAP71E RhoGAP92B RhoGAP93B RhoGAPp190 RhoGDI RhoGEF2 RhoGEF3 RhoGEF4 RhoU Ric ric8a Rich rictor Rim2 rin
Rint1 RIOK1 RIOK2 Rip11 Ripalpha rl Rlb1 Rlip Rm62 Rme-8 RN-tre RNASEK RNaseZ Rnf11 Rnf146 RNF220 rnh1 rno Rnp4F RnpS1 ro robo1 Roc2 rod Roe1
rogdi roh Rok Rop roq row RPA1 Rpe Rph rpk RpL10 RpL10Ab RpL11 RpL12 RpL13 RpL13A RpL14 RpL15 RpL17 RpL18 RpL18A RpL19 RpL21 RpL22 RpL23
RpL23A RpL24 RpL24-like RpL26 RpL27 RpL27A RpL28 RpL29 RpL3 RpL30 RpL31 RpL32 RpL34a RpL34b RpL35 RpL35A RpL36 RpL36A RpL37-1 RpL37A RpL38 RpL39 RpL4 RpL40 RpL41
RpL5 RpL6 RpL7 RpL7A RpL8 RpL9 RpLP0 RpLP0-like RpLP2 Rpn1 Rpn10 Rpn11 Rpn2 Rpn5 Rpn6 Rpn7 Rpn8 Rpn9 Rpp14a Rpp14b Rpp20 Rpp30 RpS10a RpS10b RpS11
RpS13 RpS14a RpS14b RpS15 RpS15Aa RpS16 RpS17 RpS19a RpS19b RpS2 RpS20 RpS21 RpS23 RpS24 RpS25 RpS26 RpS27 RpS27A RpS28a RpS28b RpS29 RpS3 RpS30 RpS3A RpS4
RpS5a RpS6 RpS7 RpS9 Rpt2 Rpt3 Rpt4 Rpt6 Rpt6R Rrp42 Rrp45 Rrp46 Rrp47 Rrp5 Rrp6 Rs1 Rsbp15 Rsf1 Rsph1 rswl RtcB Rtel1 Rtf1 RtGEF Rtnl1
Rtnl2 rtv Rubicon rudhira rumi rump rut rux RYBP S S2P S6k S6kII S6KL SA1 sac Sac1 SamDC san Sans Sap-r Sap130 Sap30 Sap47 Sar1
Sara Sas-4 sax sba Sbds Sbf Sc2 scaf scaf6 SCaMC SCAR scaRNA:MeU5-C46 scaRNA:MeU5-G38 scat SCCRO SCCRO3 SCCRO4 Sce sced scf Scgalpha Scgbeta schlank Scm scny
ScpX Scr scra scramb1 scramb2 scrib Scsalpha1 ScsbetaA ScsbetaG scu Sdc Sdhaf3 SdhB SdhC sdt sea Sec10 Sec13 Sec16 Sec20 Sec23 Sec24CD Sec31 Sec61alpha Sec61beta
Sec61gamma Sec63 Sec71 Sec8 Secp43 SecS sei sel SelG SelR Sem1 Sema1b Sema2a senju Septin1 Septin4 Septin5 SERCA Serinc sesB Sesn Set Set1 Set2 Set8
Setd3 Setx SF1 SF2 Sf3a1 Sf3b1 Sf3b2 Sf3b3 Sf3b6 Sfmbt Sfp26Ad Sfxn2 Sgf29 sgg sgl sgll Sgs3 Sgt Sgt1 Sh3beta SH3PX1 Shab Shark Shc shg
shi Shmt shn shot shrb shtd sicily sick side-II side-VII sigmar Sik3 Sil1 sima simj Sin1 Sin3A sina sinu sip2 sip3 Sirt1 Sirt4 Sirt6 Sirup
siz Sk2 skd Skp2 SkpA SkpB sktl sky sl Slbp Slc25A46a slgA Slh sli Slik slim Slip1 Slmap slmb slmo slo slpr Slu7 slx1 smash
SMC1 SMC2 SMC5 SmD1 SmD2 SmD3 SmE SmF smg Smg5 Smg6 smid smo Smox Sms SMSr Smyd4-4 Smyd5 snama Snap24 Snap29 sncRNA:204 sncRNA:641 sncRNA:649 sncRNA:CR43603
snf SNF4Agamma sno Snoo snoRNA:185 snoRNA:229 snoRNA:291 snoRNA:gcl-a snoRNA:M snoRNA:Me18S-A425 snoRNA:Me18S-A469 snoRNA:Me18S-C1096 snoRNA:Me18S-C1366 snoRNA:Me18S-C1968 snoRNA:Me18S-C419 snoRNA:Me28S-A2113 snoRNA:Me28S-A774a snoRNA:Me28S-A774b snoRNA:Me28S-A982a snoRNA:Me28S-C2645a snoRNA:Me28S-C2645b snoRNA:Me28S-C2645c snoRNA:Me28S-C3227a snoRNA:Me28S-C3227b snoRNA:Me28S-G2173
snoRNA:Me28S-G3081a snoRNA:Me28S-G3253 snoRNA:Me28S-G3255a snoRNA:Me28S-G980 snoRNA:Me28S-U1848 snoRNA:Me28S-U2134a snoRNA:Me28S-U2134b snoRNA:Me28S-U3344a snoRNA:Or-aca2 snoRNA:Or-aca4 snoRNA:Or-aca5 snoRNA:Or-CD11a snoRNA:Or-CD11b snoRNA:Or-CD11c snoRNA:Psi18S-1086 snoRNA:Psi18S-1275 snoRNA:Psi18S-1295 snoRNA:Psi18S-920 snoRNA:Psi18S-996 snoRNA:Psi28S-1175a snoRNA:Psi28S-1232 snoRNA:Psi28S-2444 snoRNA:Psi28S-2562 snoRNA:Psi28S-2626 snoRNA:Psi28S-2648
snoRNA:Psi28S-2949 snoRNA:Psi28S-3308 snoRNA:Psi28S-3342 snoRNA:U49:66Da snoRNA:U49:66Db Snp sNPF Snr1 Snrk snRNA:LU snRNA:U11 snRNA:U12 snRNA:U1:95Ca snRNA:U6:96Ac snRNP-U1-70K snRNP-U1-C SNRPG Snx1 Snx16 Snx17 Snx27 Snx3 so Socs16D Socs36E
Sod1 sol solo Son Sos sowah Sox14 Sox21b SoxN SoYb SP1173 sp3 spag SPARC spas Spase12 Spase22-23 Spase25 Spc105R Spc25 spd-2 SpdS Spec2 spel1 spen
Spf30 Spf45 spg spi spict spin spirit Spn spn-A spn-B Spn27A Spn28Db Spn55B Spn77Bb Spn88Ea Spn88Eb spoon Spp SppL Spps Spred Sps1 Sps2 Spt Spt-I
Spt20 spt4 Spt5 Spt6 Spt7 Spx sqd sqh Sqor squ sr sra Sras Src42A Src64B SREBP Srg3 srl Srlp Srp14 Srp19 Srp54 Srp54k Srp9 SrpRbeta
Srrm1 Srrm234 Sry-alpha Sry-beta Sry-delta ss Ssadh Ssdp Sse ssh ssp2 ssp3 SsRbeta sstn Ssu72 sta Stam Start1 stas Stat92E stau stc stck ste24a step
stg sti stil Stim Sting Stip1 stj stl Stlk stmA Stoml2 Strip Stt3B STUB1 sturkopf stwl stx Su(dx) su(f) Su(fu) Su(H) su(Hw) Su(P) su(sable) Su(Tpl)
Su(var)2-10 Su(var)2-HP2 Su(var)3-3 Su(var)3-7 su(w[a]) Su(z)12 Su(z)2 sub Sulf1 Sumo sun superdeath Sur-8 Surf6 Suv3 Svil sw swa Swip-1 swm Sws1 Swt1 sxc Sxl Syb
syd Sym Syn2 Synd Synj Syt14 Syx13 Syx16 Syx17 Syx18 Syx1A Syx6 Syx7 T48 Tab2 tacc Taf1 Taf12 TAF1B TAF1C-like Taf3 Taf4 Taf6 Taf7 Taf9
Tailor Tak1 Taldo tamo Tango11 Tango2 Tango5 Tango6 Tango9 tank tant tapas Tapdelta tara Targ3 Task6 Tasp1 tau tay Taz Tbc1d15-17 Tbc1d22 TBC1D5 Tbc1d8-9 Tbcb
Tbcc Tbcd Tbce TBPH Tcs1 Tcs3 Tcs4 Tctp Tdg Tdrd3 tea tef tefu tej Tektin-C temp Ten-a Tep3 Tes tex Tfb1 TfIIA-L TfIIA-S TfIIB TfIIEalpha
TfIIS Tgi tgo Tgs1 Tgt TH1 THADA tho2 thoc5 thoc7 Thor ThrRS Tif-IA Tim10 Tim17b Tim17b1 Tim23 Tim8 Tim9a timeout Tina-1 tinc Tip60 Tis11 tko
Tlk Tm1 TM9SF3 Tmem131 Tmem18 Tmem214 TMEM216 Tmem43 Tmep Tmf tmod Tmtc3 Tmx3 Tnks Tnpo Tob toc tok Tom20 Tom40 Tom7 Tomosyn Top1 Top2 Top3beta
tos tow Tpc1 Tpi TpnC73F TppII Tpr2 Tpst Tpt tral TRAM trbd trc Trc8 trem Trf Trf2 Trf4-1 trh trio Trissin Trl Trm1 Trmt112 Trmt6
Trmt61 tRNA:Ala-AGC-2-8 tRNA:Ala-CGC-1-2 tRNA:Ala-CGC-1-3 tRNA:Ala-TGC-1-1 tRNA:Arg-TCG-2-2 tRNA:Asp-GTC-1-6 tRNA:Glu-TTC-1-4 tRNA:Ile-AAT-2-1Psi tRNA:Leu-CAA-2-3 tRNA:Leu-TAG-1-1 tRNA:Leu-TAG-1-2 tRNA:Met-CAT-1-1 tRNA:Pro-CGG-2-3 tRNA:Ser-TGA-1-1 tRNA:Ser-TGA-2-1 tRNA:Thr-AGT-1-2 tRNA:Thr-AGT-1-4 tRNA:Thr-AGT-2-1 tRNA:Trp-CCA-2-2 tRNA:Trp-CCA-2-4 tRNA:Trp-CCA-2-6 tRNA:Tyr-GTA-1-7 tRNA:Tyr-GTA-1-8 tRNA:Val-CAC-1-1
Trp1 Trpgamma TrpRS TrpRS-m trr Trs20 Trs31 trx Trx2 Trxr1 Try29F Tsc1 Tsen15 Tsen2 Tsen34 Tsf2 tsh Tsp26A Tsp39D Tsp42Ed Tsp42Ee Tsp42Ef Tsp66E Tsp86D Tsp96F
Tspo tsr tsu Ttd14 tth TTLL12 TTLL4A TTLL4B TTLL5 ttm50 ttv tty tub tud Tudor-SN tum tun tut tweek twf twin twit twr tws twz
Txl tyf TyrRS tzn U2A U2af38 U2af50 U3-55K U4-U6-60K Uba1 Uba2 Uba3 Uba5 Ubc2 Ubc4 Ubc6 UbcE2H UbcE2M Ube3a Ube4B Ubi-p63E ubl UBL3 Ubqn Ubr1
Ubr3 Uch-L5 Uck udd Uev1A Ufc1 Ufd1 Ufl1 Ugt316A1 Uhg1 Uhg3 Uhg4 Uhg5 Ulp1 unc Unc-115a unc-119 unc-13 unc-4 unc-5 Unc-76 Unc50 uncNacbeta unk Unr
Upf1 Upf2 upSET UQCR-11 UQCR-14 UQCR-6.4 UQCR-C1 UQCR-C2 UQCR-Q uri Urm1 Use1 Usf usp Usp1 Usp10 Usp12-46 Usp14 Usp15-31 Usp16-45 Usp2 Usp20-33 Usp32 Usp39 Usp47
Usp5 Usp7 Utx Uxs Uxt uzip ValRS Vamp7 Vang vap vari vas Vav velo Veneno vers vg Vha100-1 Vha100-2 Vha13 Vha14-1 Vha16-1 Vha16-5 Vha26 Vha36-1
Vha55 Vha68-1 Vha68-2 VhaAC39-1 VhaAC39-2 VhaAC45 VhaM9.7-a VhaM9.7-b VhaM9.7-c VhaPPA1-1 VhaSFD Vhl viaf vib vig vig2 vih vimar Vinc vir vlc vls Vm32E Vml vnc
Vps11 Vps13 Vps13D Vps16A Vps2 Vps20 Vps24 Vps26 Vps28 Vps35 Vps36 Vps37B Vps39 Vps4 Vps45 Vps52 Vps60 vret Vrp1 vsg Vsx1 Vsx2 Vta1 vtd Vti1a
wac wake wap wapl WASp waw wcd wcy wdb Wdfy2 wdn Wdr33 Wdr37 Wdr62 WDR79 Wdr81 Wdr92 wds wech Wee1 wg wge wgn wkd wls
wmd woc wol wrd wrm1 wrm2 WRNexo Wsck wuho x16 Xbp1 Xe7 xit Xpac Xpc Xpd Xrp1 yellow-c yem Yeti yki YL-1 YME1L Yod1 Ype
Ypel yps yrt Ythdc1 Ythdf z ZAP3 ZC3H3 zda Zdhhc8 zetaCOP Zfrp8 Zip102B Zip88E Zip89B Ziz Zmynd8 ZnT49B ZnT63C ZnT77C zpg Zpr1 zuc Zwilch Zyx

Factor: CG1894 (uncharacterized protein)
